roscovitine
Homo sapiens, DSigDB

Evidence: ChEMBL activity

Targets (7):
- CCNA2 (cyclin A2)
- CCNB1 (cyclin B1)
- CCND1 (cyclin D1)
- CDK2 (cyclin dependent kinase 2)
- RB1 (RB transcriptional corepressor 1)
- SMN1; SMN2: Potency 17782.8 nM; Potency 12589.3 nM
- TP53 (tumor protein p53)
